# L-lysine transmembrane import into vacuole

Organism: Candida albicans SC5314
Source: Gene Ontology annotations
Aspect: biological process
Evidence codes: IEA electronic annotation

The directed movement of L-lysine into the vacuole across the vacuolar membrane.

Genes annotated directly (2):
- CAALFM_C604110WA (aspartate/glutamate transporter): acts upstream of or within, IEA
- CAALFM_C403700WA (uncharacterized protein): acts upstream of or within, IEA

Identifier: GO:0090517
Parent terms: is a lysine transport; is a basic amino acid transmembrane import into vacuole; is a L-lysine transmembrane transport
